HLA-DRB1
Homo sapiens, miEAA, miRTarBase mature

microRNAs (23):
- hsa-miR-6832-3p
- hsa-miR-623
- hsa-miR-211-5p
- hsa-miR-1250-3p
- hsa-miR-502-5p
- hsa-miR-3148
- hsa-miR-141-5p
- hsa-miR-3978
- hsa-miR-5692a
- hsa-miR-627-3p
- hsa-miR-6124
- hsa-miR-5006-3p
- hsa-miR-148a-5p
- hsa-miR-335-3p
- hsa-miR-579-3p
- hsa-miR-664b-3p
- hsa-miR-204-5p
- hsa-miR-4755-5p
- hsa-miR-5696
- hsa-miR-153-5p
- hsa-miR-22-5p
- hsa-miR-6875-3p
- hsa-miR-5584-3p
